Organism: Mus musculus
Source: Alliance of Genome Resources disease annotations
Evidence codes: IEA electronic annotation

Associated genes (1):
- Pold3 (polymerase (DNA-directed), delta 3, accessory subunit): implicated via orthology, IEA based on POLD3 (Hsa)

Disease: immunodeficiency 122
A T cell, B cell, and NK cell deficiency that is characterized by early-infantile onset of recurrent viral and bacterial infections of the respiratory tract and skin and that has material basis in homozygous mutation in the POLD3 gene on chromosome 11q13.
Identifier: DOID:0061088
Synonyms: IMD122; POLD3-RELATED DISORDER
Parent terms: is a autosomal recessive disease; is a T cell, B cell, and NK cell deficiency
